microRNA set: GIMAP4
Species: Homo sapiens
Database: miEAA, NPInter mature

microRNAs (9):
- hsa-miR-1252-5p
- hsa-miR-1294
- hsa-miR-1321
- hsa-miR-146a-3p
- hsa-miR-146b-3p
- hsa-miR-377-3p
- hsa-miR-517-5p
- hsa-miR-520g-3p
- hsa-miR-520h
